# Stickler syndrome 1

Organism: Homo sapiens
Source: Alliance of Genome Resources disease annotations
Evidence codes: IAGP association of genotype and phenotype

A Stickler syndrome that has material basis in heterozygous mutation in the COL2A1 gene on chromosome 12q13.

Associated genes (1):
- COL2A1 (collagen type II alpha 1 chain): implicated, IAGP PMID:7487609; IAGP PMID:12511349; IAGP PMID:18276201; 7 more

Identifier: DOID:0080676
Synonyms: AOM; hereditary arthro-ophthalmo-dystrophy; hereditary arthro-ophthalmopathy; hereditary progressive arthroophthalmopathy; Oculoskeletal dysplasia 1; Stickler dysplasia
Parent terms: is a autosomal dominant disease; is a Stickler syndrome
